# PMC7932549-pone.0247837.s004.xlsx-HDR Through HRR And SSA-Unnamed 1 GATA3

Organism: Homo sapiens
Source: Enrichr library Rummagene transcription factors
Set type: gene sets mined from supplementary tables of open-access papers
Resource: https://rummagene.com/

Genes (53):
- ABL1 (ABL proto-oncogene 1, non-receptor tyrosine kinase)
- ATR (ATR checkpoint kinase)
- ATRIP (ATR interacting protein)
- BLM (BLM RecQ like helicase)
- BRCA2 (BRCA2 DNA repair associated)
- BRIP1 (BRCA1 interacting DNA helicase 1)
- CCNA1 (cyclin A1)
- CCNA2 (cyclin A2)
- CDK2 (cyclin dependent kinase 2)
- CHEK1 (checkpoint kinase 1)
- CLSPN (claspin)
- DNA2 (DNA replication helicase/nuclease 2)
- EME1 (essential meiotic structure-specific endonuclease 1)
- EME2 (essential meiotic structure-specific endonuclease subunit 2)
- ERCC1 (ERCC excision repair 1, endonuclease non-catalytic subunit)
- ERCC4 (ERCC excision repair 4, endonuclease catalytic subunit)
- GEN1 (GEN1 structure-specific endonuclease)
- HUS1 (HUS1 checkpoint clamp component)
- MUS81 (MUS81 structure-specific endonuclease subunit)
- PALB2 (partner and localizer of BRCA2)
- POLH (DNA polymerase eta)
- PPP4R2 (protein phosphatase 4 regulatory subunit 2)
- RAD1 (RAD1 checkpoint DNA exonuclease)
- RAD17 (RAD17 checkpoint clamp loader component)
- RAD51 (RAD51 recombinase)
- RAD51AP1 (RAD51 associated protein 1)
- RAD51B (RAD51 paralog B)
- RAD51C (RAD51 paralog C)
- RAD51D (RAD51 paralog D)
- RAD9A (RAD9 checkpoint clamp component A)
- RAD9B (RAD9 checkpoint clamp component B)
- RBBP8 (RB binding protein 8, endonuclease)
- RFC2 (replication factor C subunit 2)
- RFC3 (replication factor C subunit 3)
- RFC4 (replication factor C subunit 4)
- RFC5 (replication factor C subunit 5)
- RHNO1 (RAD9-HUS1-RAD1 interacting nuclear orphan 1)
- RMI1 (RecQ mediated genome instability 1)
- RMI2 (RecQ mediated genome instability 2)
- RNF4 (ring finger protein 4)
- RPS27A (ribosomal protein S27a)
- RTEL1 (regulator of telomere elongation helicase 1)
- SIRT6 (sirtuin 6)
- SLX1A (structure-specific endonuclease subunit SLX1A)
- SLX1B (structure-specific endonuclease subunit SLX1B)
- SLX4 (SLX4 structure-specific endonuclease subunit)
- SPIDR (scaffold protein involved in DNA repair)
- TOP3A (DNA topoisomerase III alpha)
- TOPBP1 (DNA topoisomerase II binding protein 1)
- UBE2I (ubiquitin conjugating enzyme E2 I)
- WRN (WRN RecQ like helicase)
- XRCC2 (X-ray repair cross complementing 2)
- XRCC3 (X-ray repair cross complementing 3)

Study: PMC7932549
